Organism: Homo sapiens
Source: miEAA, miRWalk GO mature

microRNAs (38):
- hsa-miR-1-3p
- hsa-miR-10a-5p
- hsa-miR-1229-3p
- hsa-miR-124-3p
- hsa-miR-1260b
- hsa-miR-130b-3p
- hsa-miR-133b
- hsa-miR-141-3p
- hsa-miR-149-5p
- hsa-miR-150-5p
- hsa-miR-15b-3p
- hsa-miR-17-5p
- hsa-miR-181a-5p
- hsa-miR-18a-3p
- hsa-miR-1914-5p
- hsa-miR-192-5p
- hsa-miR-193b-3p
- hsa-miR-19b-3p
- hsa-miR-200a-3p
- hsa-miR-200b-3p
- hsa-miR-200c-3p
- hsa-miR-20a-5p
- hsa-miR-215-5p
- hsa-miR-221-3p
- hsa-miR-24-3p
- hsa-miR-26b-5p
- hsa-miR-30a-5p
- hsa-miR-335-5p
- hsa-miR-342-5p
- hsa-miR-423-3p
- hsa-miR-429
- hsa-miR-455-3p
- hsa-miR-615-3p
- hsa-miR-624-5p
- hsa-miR-744-5p
- hsa-miR-877-3p
- hsa-miR-9-5p
- hsa-miR-935

microRNA set: GO0005001 transmembrane receptor protein tyrosine phosphatase activity
